GO term: amyloid-beta binding
Species: Danio rerio
Database: Gene Ontology annotations
Description: Binding to an amyloid-beta peptide/protein.
Identifier: GO:0001540
Synonyms: beta-amyloid binding
Parent terms: is a peptide binding
Aspect: molecular function
Evidence codes: IBA biological aspect of ancestor; IEA electronic annotation

Genes annotated directly: enables, IBA (6):
apba1a, apba1b, apba2a, apba2b, itgb2, marco

Genes annotated directly: enables, IEA (5):
apbb2a apbb1 pcsk1nl apbb3 apbb2b
